Disease: Recurrent major depressive episodes
Species: Homo sapiens
Database: DisGeNET, all sources
UMLS: C0154409
Class: Mental or Behavioral Dysfunction

Score 0.3 or more (1):
- SYNE1 (spectrin repeat containing nuclear envelope protein 1)

Score 0.1 to 0.3 (5):
HTR2C, APOA1, APOA4, NOS1, CRTC1

Score below 0.1, mostly text-mined (30):
DISC1, BDNF, AVP, AVPR1B, CACNA1C, CHRM2, CREB1, CRH, CRHBP, CRHR1, CYP3A4, ACE, DRD4, TOR1A, GABRA5, GRIK3, NR3C1, GRM7, GSK3B, NRG1, MAOA, MTHFR, P2RX7, SLC6A4, TH,
TSNAX, ERDA1, PDLIM5, H19, LINC02210-CRHR1
